Organism: Rattus norvegicus
Source: Rat Genome Database disease ontology annotations
Evidence codes: IEP expression pattern

Genes annotated directly (1):
- Tph2 (tryptophan hydroxylase 2): IEP PMID:24055683

Disease: Psychological Trauma
Overwhelming emotional damage caused by a distressful event or series of events.
Identifier: DOID:9008377
Parent terms: is a acute stress disorder
